Organism: Homo sapiens
Source: Harmonizome dataset Pathway Commons Protein-Protein Interactions
Set type: interacting protein
Association: protein-protein associations from low-throughput or high-throughput protein-protein interaction data
Measurement: association by data aggregation

Genes (475):
ABI1, ABR, ACAP2, ACSF2, ADRM1, AGK, ANAPC7, ANKFY1, ANXA6, ANXA9, AP1S1, AP2A1, AP2A2, AP2B1, AP2M1, AP3B1, AP3D1, AP3M1, AP3S1, APP, APPL2, ARAF, ARAP3, ARCN1, ARF6,
ARFGEF1, ARFGEF2, ARFRP1, ARHGAP1, ARHGAP17, ARHGAP18, ARHGAP8, ARHGEF1, ARHGEF10L, ARHGEF2, ARHGEF26, ARL15, ARL2, ARL5A, ARL6IP1, ARL8B, ATG3, ATP6V0C, ATP6V1A, ATP6V1B2, ATP6V1C2, ATP6V1D, ATP6V1E1, ATP6V1H, ATR,
BAIAP2, BCAP31, BCL2, BCL2L1, BIN1, BLOC1S1, BLOC1S2, BLOC1S4, CAB39, CALM1, CALR, CASK, CDC23, CDC42, CDC42BPB, CDC42BPG, CDC42SE2, CDIPT, CDK1, CDK11A, CDK5, CHEK1, CHMP6, CHP1, CIB1,
CISD2, CKAP5, CLASP2, CLCN7, CLN5, CLPB, CLTA, COG3, COG4, COG5, COPB1, COPB2, COPE, COPZ1, CPLX1, CSNK1D, CSNK2A2, CTSA, CUX1, DCTN2, DGKQ, DIAPH1, DNM1L, DOCK1, DOCK5,
DOP1B, DTNBP1, DUSP3, DYNC1I2, DYNC1LI1, DYNC1LI2, DYNLL1, DYNLRB1, ECSIT, EGFR, EHD1, EHD4, ELMO3, EPB41L2, EPB41L5, EPHB2, ERBB3, ERBIN, ERGIC1, ERGIC2, ERLIN2, EXOC1, EXOC2, EXOC3, EXOC4,
EXOC5, EXOC6, EXOC7, EXOC8, EXPH5, FERMT1, FGD3, FGD4, FIG4, FLII, FNBP1L, GADD45GIP1, GALC, GAPVD1, GBA1, GBF1, GDI2, GM2A, GNA11, GNAQ, GOLGA7, GOLIM4, GOLPH3, GOLPH3L, GOLT1B,
GOPC, GOSR1, GOSR2, GPRC5A, GRTP1, GSK3B, GTPBP1, HAUS1, HAUS3, HAX1, HGS, HIP1, HIP1R, HLA-B, HNF4A, HOOK1, HOOK2, HTT, ILK, IRF9, IST1, ITPK1, JAK1, KHDRBS1, KIF11,
KIF5B, KLC1, KLC2, KLC4, KNTC1, LAMP1, LAMP2, LAMTOR3, LANCL1, LEMD3, LIN7C, LRBA, LSG1, LYN, MAD2L1, MAP1S, MAP2K2, MAP2K3, MAP2K4, MAPK1, MAPK13, MAPK14, MAPK3, MAPK8, MAPKAPK2,
MCM2, MOB1B, MON2, MOSPD2, MTOR, MVB12A, MVP, MYO6, MYOF, NAAA, NAGLU, NAPA, NAPG, NCAPG, NCBP1, NCSTN, NEDD1, NEK6, NEK9, NEU1, NF1, NF2, NIBAN2, NKIRAS2, NRAS,
NSF, NUDC, OSBP, OSBPL11, OSBPL3, OSBPL8, OXSR1, PACSIN2, PCTP, PCYOX1, PDCD4, PDS5A, PDS5B, PDZD8, PGAM5, PHLDA2, PHLDA3, PICK1, PIK3R1, PIK3R4, PITPNA, PITPNM1, PLA2G4A, PLEK2, PLEKHA1,
PLEKHF2, PLIN3, PMF1, PPM1B, PPP1CA, PPP2R1B, PPP2R2A, PPT1, PRKAA1, PRKAB1, PRKAG1, PRKAR2A, PRKDC, PSAP, PSEN1, PTK2, PTK2B, PTP4A1, PTPN1, PTPN6, PTPN9, RAB13, RAB18, RAB1A, RAB1B,
RAB20, RAB21, RAB25, RAB2A, RAB35, RAB3GAP2, RAB43, RAB5A, RAB5B, RAB7A, RAB8A, RAB9A, RABL2A, RAC1, RALA, RALB, RANBP1, RANGAP1, RAP1A, RAP1GDS1, RAP2B, RB1, RBX1, REPS1, RHEB,
RHOA, RHOF, RHOG, RHOT1, RHOT2, RIC8A, RIN1, RINT1, RMND1, RNF185, RNF186, ROCK1, RPS6KA1, RPS6KA3, RPS6KA4, RPS6KA5, RRAS, RRAS2, RSU1, RUFY1, SACM1L, SCAMP1, SCAMP2, SCAMP3, SCAMP4,
SCARB2, SCFD2, SCYL1, SDF4, SEC22B, SEC31A, SEC61A1, SEC61B, SEC61G, SEL1L, SELENBP1, SEPTIN10, SEPTIN11, SEPTIN2, SEPTIN7, SEPTIN8, SEPTIN9, SFT2D2, SGK3, SH2D3A, SH3BP1, SH3GL2, SH3GLB1, SH3GLB2, SHD,
SIGMAR1, SKP1, SLC30A9, SMAD2, SMAD4, SMC1A, SMC3, SMC4, SNAP23, SNAP29, SNAPIN, SNF8, SNTB2, SNX1, SNX12, SNX13, SNX14, SNX15, SNX17, SNX2, SNX27, SNX3, SNX4, SNX5, SNX6,
SNX7, SNX8, SNX9, SPC25, SQSTM1, STAM, STARD7, STAT1, STAT3, STAT5A, STAT5B, STAT6, STEAP3, STK38, STK39, STOML2, STX12, STX17, STX18, STX3, STX4, STX5, STX7, STXBP2, STXBP3,
SYK, SYNJ2BP, TAF1, TAGLN2, TAOK1, TAOK3, TAP1, TAP2, TBC1D1, TBC1D10B, TBC1D15, TBC1D17, TBC1D4, TBC1D9B, TELO2, TGFBRAP1, TJP2, TLN1, TM9SF1, TMED1, TNFAIP8, TNK1, TRAPPC3, TRAPPC4, TRAPPC5,
TRIM28, TSC1, TSG101, TTC19, TTI1, TUBGCP2, TXLNA, UBC, UNC93B1, URGCP, USE1, USO1, USP9X, VAC14, VAMP3, VAPA, VAPB, VASP, VPS11, VPS16, VPS18, VPS25, VPS26A, VPS28, VPS29,
VPS33A, VPS33B, VPS35, VPS36, VPS37B, VPS39, VPS45, VPS51, VPS52, VRK1, VTA1, WASH2P, WASHC4, WASHC5, WDFY1, WDFY3, WLS, XPO4, XPO7, XPOT, YIF1A, YKT6, ZFPL1, ZW10, ZWILCH

Set: BNIP1
BCL2/adenovirus E1B 19kDa interacting protein 1. This gene is a member of the BCL2/adenovirus E1B 19 kd-interacting protein (BNIP) family. It interacts with the E1B 19 kDa protein, which protects cells from virally-induced cell death. The encoded protein also interacts with E1B 19 kDa-like sequences of BCL2, another apoptotic protector. In addition, this protein is involved in vesicle transport into the endoplasmic reticulum. Alternative splicing of this gene results in four protein products with identical N- and C-termini. [provided by RefSeq, Mar 2011] (NCBI Entrez Gene Database, 662)
Link: http://www.ncbi.nlm.nih.gov/gene/662
